Gene set: GOMF_QUINONE_REDUCTASE_NADPH_ACTIVITY
Species: Homo sapiens
Database: MSigDB 2026.2.Hs, GO molecular function
Description: quinone reductase (NADPH) activity
Exact source: GO:0003960

Members (5):
VAT1L, VAT1, TP53I3, CRYZ, ADH4
